Cerebellar Ataxia
Homo sapiens, DisGeNET, all sources

UMLS: C0007758
Class: Disease or Syndrome

Score 0.3 or more (6):
- SYNE1 (spectrin repeat containing nuclear envelope protein 1)
- CACNA1A (calcium voltage-gated channel subunit alpha1 A)
- SCN8A (sodium voltage-gated channel alpha subunit 8)
- SNX14 (sorting nexin 14)
- RFC1 (replication factor C subunit 1)
- RPL27A (ribosomal protein L27a)

Score 0.1 to 0.3 (58):
ATM ATP1A3 SETX APTX TWNK GRM1 CA8 SPG7 NPC1 PNPLA6 SLC2A1 KCNJ10 MECP2 PMM2 ERCC8 HSPB1 SURF1 PLA2G6 POLR3A PCDH12 POLR3B EBF3 AFP AQP4 KIF1A
CAMK4 DLG3 DNM1 FMR1 FXN ITPR1 KCNB1 LAMA2 LY6E ATXN3 PDYN POLG PRNP ATXN1 ATXN2 ATXN7 ATXN8OS SPTBN2 SYNGAP1 BRSK2 IFT140 DEAF1 MTHFS MLC1 CIZ1
SACS COQ8A IRF2BPL TMEM67 AQP4-AS1 HEPACAM KIF7 ST20-MTHFS

Score below 0.1, mostly text-mined (376):
TPO, AFG3L2, TBP, PLEKHG4, ATP2B3, MT-ATP6, TTPA, ZFYVE9, PNKP, SAR1A, CAPN1, CSTB, GAD1, GAD2, GRID2, STUB1, ANO10, SIL1, KCNA1, PRKCG, ABCB7, CASP3, COX8A, EIF2B1, HSD17B4,
KCNA2, PPP2R2B, CNTNAP2, MSTO1, GBA2, COX20, WDR81, TGM6, ACHE, ERCC4, GRM5, IGFALS, IREB2, KCNC1, KCNC3, MRE11, PRKN, PEX10, PSEN1, SCN1A, SLC9A1, SOD1, TRPC3, VLDLR, EIF2B4,
EIF2B2, EIF2S2, AIFM1, LGI1, GOSR2, TSHZ1, SLC9A6, NOP56, ARHGAP26, PRND, WWOX, CWF19L1, AARS2, MUL1, ATCAY, CBLL2, C9orf72, APOB, AR, ATP2B2, CACNB4, CTBP1, DAB1, DLD, DOCK3,
ATN1, FGF9, FGF14, MVK, OPA1, PCYT1A, PDHA1, MAPK1, RELN, SOX2, NKX2-1, TP53, TRH, TRIO, TTR, XRCC1, SQSTM1, CACNA1G, USP14, CACNA2D2, HOMER3, NUP93, PUM1, PMPCA, CAMTA1,
AGTPBP1, ATXN10, ATP8A2, SAMD9, TDP1, SLC25A46, PRRT2, DNAJC19, PRICKLE1, SAMD9L, CERNA3, AARS1, ABCA2, ACR, ACTB, PARP1, ALAS2, ABCD1, ALK, ANK1, ARSA, ATP1A2, ADGRB3, CCND1, BDNF,
BRCA1, CALM1, CALM2, CALM3, CAT, CBLN1, KRIT1, SCARB1, CDK1, CDC25C, CDKN1A, CHRNA4, CLA3, TPP1, CLN5, CP, CRH, CRK, CRMP1, MAPK14, DAP, TIMM8A, DLG4, DNMT1, DPP6,
EGF, ELF2, ENO2, ERBB2, FOXO3, FN1, FMR1, FUS, FYN, GAA, GALC, GALT, GFAP, GH1, GJB2, GLB1, GLUD2, GNAL, GOLGA2, GRIK4, GRIN2A, CXCL2, GSN, HTT, HMBS,
HSPA4, HSPB2, HSPD1, IFNG, IFRD1, IKBKB, IL9, KCNA5, KCNA6, KCNC2, KCND3, KCNMA1, KCNN3, RPSA, LIG1, LIG3, LMNB1, SMAD2, MAG, MID1, MMP1, MMP3, MMP10, MT-CO2, MT-ND4,
MT-TE, NBN, NEFL, NTRK1, OGG1, OPHN1, PAH, PIK3CA, PIK3CB, PIK3CD, PIK3CG, PLS3, POLD1, PRF1, PRKCA, PRKCB, PKN1, PSMD7, ALDH18A1, RAD51, RFX3, RNASE2, RORA, RPS4X, SEL1L,
SGCG, SLC1A3, SLC6A3, SNAP25, SNCA, SOX4, SPAST, SPTBN1, ELOVL4, STXBP1, VAMP1, TGM2, TOP1, TOP2A, TPM3, HSP90B2P, TRPC1, TUBB2A, UBE3A, UCHL1, UCN, UTRN, ZIC1, ZIC2, AIMP2,
CCDC6, KMT2D, CUL4B, DENR, TP63, HSPB3, TRPA1, ARHGEF2, PPT2, GRAP2, CYP7B1, ITM2B, HOMER1, ATG5, KIF20B, RGS6, RUBCN, MTSS1, DNM1L, TSFM, RABEPK, LANCL1, WARS2, AHSA1, ERLIN1,
KHDRBS1, KIF1C, ZNF234, GJB6, CPLX1, MORF4, EBNA1BP2, SLC7A9, ERLIN2, CHEK2, CHP1, DLGAP4, CILK1, ARSG, FAN1, NFASC, NCDN, MTCL1, SYNM, ATP13A2, BRD4, ZFYVE26, PIK3R5, DAPK2, SUN2,
GCA, MTO1, RNF19A, POLDIP2, TINF2, FGF21, SEZ6L2, ANKRD1, COQ2, RNF138, TDP2, UFM1, MAP3K20, PANK1, RNF216, GDAP2, TTC19, THG1L, DARS2, VPS13D, UEVLD, ACER3, NLRP2, CDC50A, SLC12A9,
GJC2, SCYL1, TBC1D24, NUFIP2, KLHL1, TP53INP2, ELOVL5, ANO3, CDH23, PLEKHG2, PINK1, SLC52A2, SRD5A3, CAMKMT, UBA5, MINDY3, OPA3, SPG11, ZIC4, CHD6, COQ5, LMNB2, DNER, MARS2, SCA18,
NLRP3, FBXO32, CBLN4, HT, TTBK2, PRUNE2, VWA3B, ZUP1, BRAT1, SLC9C2, TMEM240, ARMH1, COA6, CHCHD10, IGLON5, EEF2, XRCC6P5, MIR148B, ATXN7L3B, C20orf181, RNU4ATAC, MEF2B, MIR3191, PCAT2, FMR1-IT1,
H3P28
